Organism: Mus musculus
Source: Rat Genome Database disease ontology annotations
Evidence codes: IAGP association of genotype and phenotype; ISO sequence orthology

Genes annotated directly (3):
- Sgca (sarcoglycan, alpha (dystrophin-associated glycoprotein)): IAGP from MouseDO; ISO from CTD; ISO from OMIM; 1 more | treatment, ISO PMID:17653106
- Sgcg (sarcoglycan, gamma (dystrophin-associated glycoprotein)): ISO from ClinVar PMID:18414213; ISO from ClinVar PMID:25741868
- Dag1 (dystroglycan 1): ISO PMID:15833425

Disease: autosomal recessive limb-girdle muscular dystrophy type 2D
An autosomal recessive limb-girdle muscular dystrophy that has material basis in homozygous or compound heterozygous mutation in the alpha-sarcoglycan gene (SGCA) on chromosome 17q.
Identifier: DOID:0110278
Synonyms: adhalinopathies; alpha-sarcoglycanopathies; alpha-sarcoglycanopathy; DMDA2; Duchenne-like autosomal recessive muscular dystrophy type 2; LGMD2D
Parent terms: is a cardiomyopathy; is a autosomal recessive limb-girdle muscular dystrophy; is a Respiration Disorders
